OPA1-related optic atrophy with or without extraocular features
Homo sapiens, GenCC gene-disease validity submissions

Identifier: MONDO:0800181

Genes (1):
- OPA1 (OPA1 mitochondrial dynamin like GTPase): definitive (semidominant, ClinGen) PMID:1532158 PMID:11017079; strong (semidominant, PanelApp Australia) PMID:30165240
